Relations of Homo sapiens SGTB in MSigDB transcription factor motif sets, through Pathway Commons

SGTB has its expression controlled by FOXF2; FOXM1; FOXO4; JUN; LEF1; MYC; MYCN; ONECUT1; PAX4; TCF3; YY1.